Curated Gene Ontology annotations of one organism
Evidence codes: IMP mutant phenotype

effector-mediated perturbation of host process by symbiont (biological process, GO:0140418)
- SeMB42_g04087 (Uncharacterized protein): involved in, IMP PMID:31246152

Organism: Synchytrium endobioticum
